Transcription factor: THAP10 (THAP domain containing 10)
Species: Homo sapiens
Database: ChEA3 tissue library, lung
Content: genes co-expressed with the factor in samples of this tissue

Co-expressed genes (300):
TEDC2, CCT4, CENPO, SAE1, TK1, LRRC59, STOML2, TWNK, ZWINT, C1QBP, CCT7, KPNA2, PKM, FAM81A, SMYD5, ENTR1, NMT1, FAF2, RMI2, ZMYND19, UBE2T, MRPS27, AHCY, BYSL, FEN1,
NLE1, PRMT5, PCNA, PPM1G, SMG8, NPM3, POC1A, CDCA5, TUBG1, TFB2M, EFTUD2, MRPL12, TRIP13, SIGMAR1, ABCF2, PRMT1, IPO4, PPIL1, QSOX2, DDX54, PRC1, SNRPA, KIF23, PSAT1, TRMT61A,
FANCI, CBX8, SPDL1, HSPA9, TRAP1, CDC45, UNG, NPM1, RCCD1, RRS1, AAGAB, CEP55, TSSK5P, UCK2, MARS1, IMMT, RACGAP1, ERLIN1, EIF5A, FAM131C, LDHB, DENR, UBFD1, MTFR1, PARS2,
ARHGAP11A, RAB34, TSR1, GARS1, MRPS35, PBK, ALYREF, CCT5, RAD54B, CCNB2, NANP, RPP25, U2AF2, GRWD1, GFM2, YKT6, NCAPG, CTU2, PVR, PLK1, NCAPG2, REXO4, CHCHD3, SLC1A5, PFN2,
ASF1B, TARS1, PFKP, MRM1, AIFM1, MYPOP, HNRNPAB, CSE1L, NCAPH, TSLIG3A, TIPIN, CCNA2, POLR3F, BUB1B, MTFR2, EXO1, PAICS, RRP9, SPR, LRRC42, VARS1, GSS, CDK1, CLTA, CCT3,
LONP1, OCRL, DTL, RFC5, RGS20, SLC33A2, RUVBL2, SHCBP1, NME2, SHMT2, CCDC86, TPX2, SPAG5, MCM10, CCDC34, CDK5, SMAD3, B9D1, CBX1, TRIM28, SLC25A3, MELK, TIMELESS, SLC35F3, CYC1,
PDIA6, MRPS34, SNRPB, GNPNAT1, PYCR3, FANCG, NQO1, CCT2, RAN, IARS1, TARBP2, HMMR, PHF23, TYMS, DDX31, FH, MRPL24, PSMC3IP, CNIH1, PDCD11, NUP37, PHKA1, TRAF7, BOD1, ADISSP,
INCENP, PES1, CCNE1, YWHAG, UBE2S, PKMYT1, MTHFD1, RFC4, GGH, MRGBP, ACSL3, NOL11, HROB, KLF16, SSRP1, IFRD2, REEP4, SLC5A6, DSCC1, VCP, DHX33, VDAC1, ISOC2, GEMIN5, TICRR,
PPP5C, CDC25A, IER5L, NDC1, POLD1, HCCS, CCDC106, KIFC1, LDOC1, SNRNP25, NOLC1, MRPL19, ORC1, GCN1, GINS1, MGME1, MCAT, GMNN, AATF, XPOT, THOP1, EIF2S2, MCM4, POLD2, TLCD3A,
STIP1, PTGES2, PRPS1, MLST8, LIN9, FKBP3, TRUB1, USP5, NSDHL, LMNB2, FTSJ3, PHB1, UHRF1, DARS2, SUPT16H, PYCR1, NUF2, CKAP2L, CKS1B, PDF, CDC6, EBNA1BP2, NUP85, CLPTM1, GPS1,
UTP14A, CDC23, CAD, PRPF19, GTSE1, SENP3, PTDSS2, ATIC, NT5C3B, TTK, JPT1, CHAF1A, NUDCD1, SLC39A14, SARS2, CCDC51, FBL, DLGAP5, SCRN1, MSH2, MTX1, ETV4, CDK8, ECT2, PLK4,
PFDN6, PRDX1, BCL2L12, RRM2, NCAPD2, C8orf33, UBE3C, MRPS16, RUVBL1, MINPP1, SLC25A10, KIF20A, NIPA2, RFC3, TACO1, RUMY4, PPME1, TKT, WASHC5, METAP2, DEPDC1B, DCUN1D5, DHFR, SLC4A2, TCOF1
